Organism: Homo sapiens
Source: Harmonizome dataset DisGeNET Gene-Disease Associations
Set type: disease
Association: gene-disease associations curated from genetic association studies
Measurement: genetic association by data aggregation from genome-wide association and other genetic association studies

Genes (71):
- ACKR3 (atypical chemokine receptor 3)
- ADAMTS2 (ADAM metallopeptidase with thrombospondin type 1 motif 2)
- ADIPOQ (adiponectin, C1Q and collagen domain containing)
- ADRA1A (adrenoceptor alpha 1A)
- ADRA2B (adrenoceptor alpha 2B)
- ALPL (alkaline phosphatase, biomineralization associated)
- ATP7A (ATPase copper transporting alpha)
- BAAT (bile acid-CoA:amino acid N-acyltransferase)
- BGLAP (bone gamma-carboxyglutamate protein)
- BRS3 (bombesin receptor subtype 3)
- CASR (calcium sensing receptor)
- CHDH (choline dehydrogenase)
- CLCN5 (Cl-/H+ antiporter 5)
- CLDN16 (claudin 16)
- CRP (C-reactive protein)
- CTNS (cystinosin, lysosomal cystine transporter)
- CXCL8 (C-X-C motif chemokine ligand 8)
- CXCR6 (C-X-C motif chemokine receptor 6)
- CYP24A1 (cytochrome P450 family 24 subfamily A member 1)
- CYP27B1 (cytochrome P450 family 27 subfamily B member 1)
- CYP2R1 (cytochrome P450 family 2 subfamily R member 1)
- CYP3A4 (cytochrome P450 family 3 subfamily A member 4)
- DHCR7 (7-dehydrocholesterol reductase)
- DMP1 (dentin matrix acidic phosphoprotein 1)
- EDNRA (endothelin receptor type A)
- EHHADH (enoyl-CoA hydratase and 3-hydroxyacyl CoA dehydrogenase)
- EPHX1 (epoxide hydrolase 1)
- FAM20C (FAM20C golgi associated secretory pathway kinase)
- FARSB (phenylalanyl-tRNA synthetase subunit beta)
- FGF23 (fibroblast growth factor 23)
- FGFR1 (fibroblast growth factor receptor 1)
- GC (GC vitamin D binding protein)
- GH1 (growth hormone 1)
- GPR42 (G protein-coupled receptor 42)
- GPT (glutamic--pyruvic transaminase)
- HLA-DQA1 (major histocompatibility complex, class II, DQ alpha 1)
- HLA-DQB1 (major histocompatibility complex, class II, DQ beta 1)
- HLA-DRB1 (major histocompatibility complex, class II, DR beta 1)
- HNF4A (hepatocyte nuclear factor 4 alpha)
- HSD3B7 (hydroxy-delta-5-steroid dehydrogenase, 3 beta- and steroid delta-isomerase 7)
- IGF1 (insulin like growth factor 1)
- IGF2 (insulin like growth factor 2)
- KL (klotho)
- LPAR2 (lysophosphatidic acid receptor 2)
- LRP2 (LDL receptor related protein 2)
- MCL1 (MCL1 apoptosis regulator, BCL2 family member)
- MMP13 (matrix metallopeptidase 13)
- MMP9 (matrix metallopeptidase 9)
- NADSYN1 (NAD synthetase 1)
- OCRL (OCRL inositol polyphosphate-5-phosphatase)
- PHEX (phosphate regulating endopeptidase X-linked)
- PHGDH (phosphoglycerate dehydrogenase)
- PRL (prolactin)
- PSAT1 (phosphoserine aminotransferase 1)
- PTH (parathyroid hormone)
- PTH1R (parathyroid hormone 1 receptor)
- RAPGEF5 (Rap guanine nucleotide exchange factor 5)
- SFTPA1 (surfactant protein A1)
- SHOX (SHOX homeobox)
- SLC20A2 (solute carrier family 20 member 2)
- SLC26A3 (solute carrier family 26 member 3)
- SLC34A1 (solute carrier family 34 member 1)
- SLC34A3 (solute carrier family 34 member 3)
- SLC4A1 (solute carrier family 4 member 1 (Diego blood group))
- SNX10 (sorting nexin 10)
- SSTR4 (somatostatin receptor 4)
- TALDO1 (transaldolase 1)
- TGM2 (transglutaminase 2)
- TJP2 (tight junction protein 2)
- VDR (vitamin D receptor)
- VEGFA (vascular endothelial growth factor A)

Set: Rickets
A bone remodeling disease that has_material_basis_in a vitamin D deficiency in children which results_in softening and deformity located_in bone. (Experimental Factor Ontology, EFO_0005583)
Link: https://www.disgenet.org/browser/0/1/0/C0035579
